gamma-catenin binding
Danio rerio, Gene Ontology annotations

Binding to catenin complex gamma subunit.

Identifier: GO:0045295
Synonyms: plakoglobin binding
Parent terms: is a protein binding
Aspect: molecular function
Evidence codes: IBA biological aspect of ancestor

Genes annotated directly (2):
- apc2 (APC regulator of WNT signaling pathway 2): enables, IBA
- apc (APC regulator of WNT signaling pathway): enables, IBA
